Organism: Homo sapiens
Source: Enrichr library DepMap WG CRISPR Screens Broad CellLines 2019
Set type: genes whose CRISPR knockout reduces the fitness of a cancer cell line
Resource: https://depmap.org/

Genes (322):
TRNP1, ATP1B3, RPL26L1, MAP2K7, EIF2AK4, LTBP3, MBNL1, KIF15, CBFB, NDUFS8, OR2A4, H2BC3, CDH5, GOT2, MYB, KHDC4, VCPIP1, RAB11A, NSMCE4A, RPL13A, DPPA5, AAAS, DLD, KRTAP5-9, GPHRA,
NMNAT1, SPTSSA, COX19, RNF145, STRA13, MOK, SLC6A6, NDUFS1, TRIM49C, POTEC, FANCF, MAD2L1BP, ZC3HC1, CCNB1IP1, NSUN4, MT2A, GGNBP2, EP300, CBLN1, NEMF, ZNF24, VPS4A, BLOC1S3, MZF1, OGFOD1,
GPT2, TMED10, LTB4R2, VPS39, OR2A1, TSC1, PCSK9, ST13, NDUFS3, TREML2, H2AC14, ZNFX1, ZBTB7A, TMEM240, TBX3, COX16, H2AC18, WSB2, CDC25B, CMIP, MYCBP, CSDE1, SGCE, DARS2, STN1,
SLC2A1, RAB18, KEAP1, SLC25A19, SLC35G6, IPPK, MBD3L2, MSRB1, USP17L5, TSC22D2, CDCA3, INPP5K, RFK, AMY2A, SREK1, MRPS30, ELOVL1, BRIP1, GLRX3, DDX19B, DPH1, ZEB1, ODR4, MRM2, EGLN2,
IBA57, INTS12, BLTP2, RAD1, UMPS, PTMA, FBXW11, FBXO42, CHTOP, USP17L12, QRICH1, NFATC2IP, OR4N2, PIK3CA, MEN1, ACOT12, CTC1, RELA, NDUFB2, KRTAP4-7, UBE2K, OR8A1, ARMC6, NPIPA5, SLC38A2,
KRTAP10-1, ADAT3, NBPF6, MARCHF5, LMAN2, MTERF4, NDUFAF7, DNM1, NXT1, CDRT15P3, COQ5, LIAS, SH3RF2, CLCC1, CSH2, FAM219A, POLG, SUCO, HAX1, ELOF1, PRAMEF5, FAAP100, MTRNR2L1, CEP55, FDX1,
C16orf86, ADSS2, TIPARP, SUDS3, PAXIP1, BORCS8, H2BC18, UBE2J2, UAP1, PAGR1, SLC1A5, GOLGA6L6, TVP23C, PDCD6IP, DERL2, BRD1, GNPNAT1, QKI, MCRS1, COX6B1, ARF6, NIPBL, MMACHC, GTSE1, RHOA,
LCE1E, NDUFB3, TEPSIN, MRGPRE, TIGD1, SUPT20H, BRD2, PAICS, WDR83OS, DOLPP1, GPATCH1, GATC, CENPP, CYFIP1, TMEM208, VPS45, SDHAF1, CDK4, CLK2, SOCS3, ATG14, PGM3, YJEFN3, KRAS, PXN,
STT3B, RAB7A, GJD4, PNISR, UPF3A, HMBS, PALB2, BCCIP, KRTAP10-8, RPUSD4, PDGFRB, CHKA, CTAGE9, UFSP2, NSD1, SLBP, CEP152, NTF4, NDUFB7, SLC22A17, ASNS, ANKRD54, ARF1, CCDC78, GGT1,
UGP2, C19orf25, CDIN1, H2BC15, RBSN, PDS5A, DDX39B, ATG9A, MPC2, ATP13A1, CTBP2, BCL2L2, ACD, DMRTA2, ZFP36L1, EXOC2, POLQ, TAF12, TRIP13, FOXF1, RB1CC1, PRODH2, COA6, TSC2, ATG4B,
DNMT1, H4C12, EFR3A, RUNX2, NCOR1, ASF1B, C2orf69, USE1, CALCB, RPIA, SAP130, GNG13, CPAMD8, CTDNEP1, REC8, FH, RAB10, OPA1, COMMD8, HAPLN2, PRR22, NCLN, TAF6L, ABHD17A, H2BC10,
IRF2BP2, ITGAV, CERS2, GPI, GLUL, PTTG1, SGPP1, OR4N4, UTP6, SNAP29, TFPT, IMPDH1, POC1A, ELMO2, SLC25A22, DDRGK1, ATXN7L3, KRT6A, RAB4A, HES7, H2BC21, VPS16, DPPA2, COX10, PFAS,
TMEM167A, CHLSN, RIF1, ZC3H11A, FOXL2, SEPHS1, UCHL5, KBTBD2, OVCA2, NKX2-5, ABCB10, ITGB5, EIF3J, GNG3, ARMH3, CCDC137, WASHC3, C3orf38, METTL23, PI4KB, CYP4F2, DHX29

Gene set: T98G
